m1 part of parabrachialis pigmentosus
Mus musculus, Enrichr library Allen Brain Atlas

Set type: genes expressed above or below the brain average in a brain structure
Resource: http://www.brain-map.org/

Up-regulated or higher (301):
Zmpste24, Teddm1a, Fabp5, Disp1, Cds2, Rragb, Twist2, Lrrfip1, Tbc1d2b, C2cd4c, Ddx3x, Hspa13, Lin28b, Xrcc3, Sack1d, Wdr25, Palmd, Abra, Sncg, Sdc2, Cadps2, Ntsr1, Eml2, Smpx, Scn7a,
Pdilt, Casr, Vit, Asnsd1, Odf4, Tpo, Uap1l1, Veph1, Cish, Ak3, Rai14, Plb1, Dhx34, F2r, Atp6v1g1, Gucy2c, Zfp628, Igf2r, Selp, Ddc, Fzd2, Tfpi, Cabp4, Akr1b1, Aldh1a1,
Ankrd34b, Pcdha2, Acaca, RSPH3, Abcg8, Fmnl3, Ccdc89, Slc46a2, Mindy1, Mpzl3, Isl2, Cept1, Sat2, Ret, Idh1, Pappa, Rbms3, Slc17a8, Cys1, MMP23B, ZNF395, Il36b, Slc6a3, Tm9sf4, Sufu,
Ccdc158, Casp9, Syt17, Chrna5, Chrdl1, Rgn, Arl10, Tacr3, Tbc1d10c, Chrm5, Fth1, Prss50, Tada2b, Gnat2, Kank4, Fem1b, Cast, Nags, Dennd3, Alpk3, Rnf135, Tnn, Slc25a13, Tbc1d4, Bcl2,
Cd180, Cdkn1b, Vhl, Ankrd34a, Kcnh8, Serpini2, Ubr4, Chchd1, Sec24a, Ebpl, Qprt, Kcnd3, Igsf10, Mgam, Tmem209, Cpxm1, Fibin, Dennd2c, Mtx2, Ccdc8, Vipr2, Sertad4, Aida, Slc6a4, Glyctk,
Dram2, Clybl, Rit2, Hgd, Dcp1b, Chrnb3, ZNF180, Col19a1, C2ORF72, Syce3, Nhlh1, Eef1e1, Cebpg, Fam184a, Il13ra1, Crebzf, Klhl1, Prss42, Senp8, Apba1, Insig1, Bend3, Cyth1, Fam185a, Brca2,
Tm4sf20, Dna2, Iqcj, Lpl, Drd2, Ctnna3, Cfb, Mcm8, Abhd10, Panx1, Gli1, Mboat1, Fdft1, Ghsr, Nhlrc1, Sirt4, Npbwr1, Cntnap4, Vash2, Lix1, P2ry13, Prss56, Xpc, Get1, Gask1a,
Tarm1, Slc1a4, Reg3a, Tcp11l1, Helq, Dlk1, Sc5d, Ppp3r2, Ntf3, Lrrc55, Or52h1, Bbs5, Sytl5, Mc3r, Pnoc, Ifnk, Ggct, Aurka, Anxa9, Patz1, Kbtbd2, Mospd2, Gch1, Slc39a4, Cand2,
Cep70, Prpf40b, Lin9, Chrna1, C2ORF42, Tmtc4, Ghr, Parm1, Hpse2, Ccdc138, Ifit1, En2, Sgcz, Cmbl, Hacd1, Dlgap5, Sdad1, Pcdh9, Alx1, Ptger4, Cdc6, Sgo2a, Plpp5, C19ORF24, Syce2,
Rnf222, Invs, Noc3l, Decr1, Idi1, Sema6d, C3ORF33, Nol7, Lrrc3b, Adgra3, Nus1, Wnt5a, Dnajc25, Septin10, Pcdhga2, Tmem62, Aldh18a1, Adora3, C15ORF48, UTP14C, Chaf1a, Cyyr1, Crybg2, Timcc, Trip11,
Dnaaf19, Ppm1n, Ptpru, Col11a1, Serpina11, Ctnna1, Ndufaf2, Rreb1, Foxa1, Chaf1b, Or4d5, Zfp622, Msh3, Lpcat1, Clrn3, Glra2, Aldh1a3, Slc10a4, Pigl, Trhr, Nrarp, Glb1, Mospd3, Carmil3, Fah,
Birc3, En1, Ntn1, Or4q3, Dntt, Dbx1, Hoxb2, Uck1, Fam169a, Uspl1, Scrg1, Cpne1, Wasf3, Shcbp1, Smtnl2, Pax7, Dck, Mapk1ip1l, Nit2, A1bg, Ptpn11, Kcng3, Mcm3, Lclat1, Tpd52,
Slc18a2

Down-regulated or lower (300):
Zdhhc18, Or51d1, Slc33a2, Nek11, Psmd8, Kif15, Plec, Fxyd4, Foxi3, Disp3, Pdzd2, Lmnb1, Ndufb11, Rasa3, Slc6a14, Lhx6, Sephs2, Lta, Slc9a3, REG1B, Sstr5, Frat2, Ddx3y, Or51f2, Jazf1,
Adamts13, Dda1, Trat1, Rexo1, Myh3, Epc2, Acr, Atp6v1g3, Eif2a, Slc25a47, Itprip, Hycc1, Ccdc39, Ccdc57, Mos, C1ORF106, Eef2kmt, C10ORF128, Acp3, Ctrc, Lgr4, Pnpla1, Lsr, Gng10, Gk,
Atp23, Nck1, Ormdl2, Cyth2, Mstn, C5ORF22, Lcmt2, Ggn, Lbr, C1ORF111, Kcne5, Slc6a2, Mafb, Calhm4, Lrrc23, Celf5, Lipc, Msc, Slc17a7, Nhlrc3, Iqcg, Cpa2, Mesp1, Spag16, Rab4b,
Ppp1r42, Slc22a14, Atp10a, Klf8, Golga4, Il7, Ninl, Bag4, Arb2a, Nt5dc2, Sh3tc1, Map3k15, Rad9b, Atp4b, C4ORF17, Pdcd1lg2, Kcnmb1, Dhrs7b, Ucma, Echdc2, Ccdc7a, C1ORF112, Xpa, Plscr4, Adgrg7,
Pkp3, Ska1, Ahr, Hif1an, Laptm5, Foxr2, Lpp, Eef1akmt2, Gstk1, Sqor, C7ORF25, Ttc24, Glp1r, Adam2, Angel1, Wdr62, Nudt22, Limk1, Kcns2, Nfkbiz, Lgals4, Slc41a2, Map3k14, Sema6b, Topors,
Ctu1, Rbm44, Gins2, Corin, Krt34, Nt5c1b, Slc4a1ap, Dbf4, Rangrf, C1ORF123, Adamts14, Adamts20, Ermap, Ppdpf, Cox18, Zfp608, Ints5, Drc5, Spata22, Lnx1, Hivep3, C11ORF49, Foxs1, Htra1, Mllt10,
Mak16, Mob3c, Tomm40, C9ORF50, Wfdc9, Tbc1d2, Gpr63, Ap4s1, Asxl3, Trappc1, Rnf20, Cnfn, Ifna4, Clec4g, Lyl1, Smad2, ZNF469, Fam76b, Klk10, Txndc12, Eras, Tmem212, Tmem134, Tmed6, Cytip,
Kif6, Homer3, Lcn8, Tcp11l2, Txk, Neurod4, Glb1l2, Trim42, Metap2, Srd5a2, Gzma, Ly96, Shbg, Atp6v1e2, Mapk15, Fbxo46, Hlf, Rbfox1, Krt36, Rfc5, Slc10a5, Rgr, Fabp6, Izumo1r, Ssu72,
C9ORF173, Hey2, Atp8b3, Cyp20a1, Ror1, Ms4a2, Pebp4, Krt20, Spp2, Mpeg1, Arl5b, Arl14, Dnaaf5, Dscc1, Slc25a45, Spock1, ZNF616, Shc4, Pus3, Scyl3, Ndp, Adgrg6, Adam21, Acadm, Dcaf1,
Ribc1, Trip6, Mapk14, Fam98a, Noc4l, Nkd1, Pudp, Rpia, Bcl2l11, Fam20a, Gdf3, B3gnt5, Fer1l5, Adora1, Isg20l2, Runx1t1, Plcb2, C5ORF28, Ctsw, Zfp593, Btbd2, Prr3, Jrk, Cldn6, Nasp,
Ncr1, Catsperg2, Il23a, Nek3, P2ry6, Unc5cl, Ldlrad3, Satl1, Chst9, Oas3, Slc37a3, Erp27, Socs6, Tex101, Npb, Vamp7, Ttpa, Npr1, Plekha4, Cenpt, Cenpk, Arl13b, Jpt2, Mylpf, Islr2,
Arl13a, Cdh17, KIAA0586, ADH1C, Crls1, Sema3c, Ca7, Sumo3, Fcna, Mrpl41, Ints6, Ccdc121, Prkd3, Sgpp2, C1ORF210, Rnf5, Tmem198, Grin3b, Atp2c1, Tmem236, Adam18, Fam107a, Nab2, Habp2, Glg1
